actin filament organization (GO:0007015)
Mus musculus, miEAA, GO Annotations indirect mature

microRNAs (167):
mmu-miR-5135, mmu-miR-669d-5p, mmu-miR-19b-3p, mmu-miR-362-3p, mmu-miR-1981-5p, mmu-miR-466b-3p, mmu-miR-7013-3p, mmu-miR-1971, mmu-miR-339-5p, mmu-miR-129-5p, mmu-miR-16-5p, mmu-miR-340-5p, mmu-miR-3102-5p, mmu-miR-139-5p, mmu-miR-1904, mmu-miR-133a-3p, mmu-miR-7042-5p, mmu-miR-384-3p, mmu-miR-3089-5p, mmu-miR-7b-5p, mmu-miR-876-5p, mmu-miR-297c-3p, mmu-miR-3098-3p, mmu-miR-5127, mmu-miR-466k,
mmu-miR-374b-5p, mmu-miR-511-5p, mmu-miR-1187, mmu-miR-142a-3p, mmu-miR-292a-5p, mmu-miR-410-3p, mmu-miR-5101, mmu-miR-877-5p, mmu-miR-301b-3p, mmu-miR-3473a, mmu-miR-324-3p, mmu-miR-466n-3p, mmu-miR-466i-5p, mmu-miR-466e-5p, mmu-miR-7229-3p, mmu-miR-1199-5p, mmu-miR-129-1-3p, mmu-miR-709, mmu-miR-672-3p, mmu-miR-1896, mmu-miR-7217-5p, mmu-miR-669m-3p, mmu-miR-330-5p, mmu-miR-466q, mmu-miR-466m-3p,
mmu-miR-3110-5p, mmu-miR-212-5p, mmu-miR-686, mmu-miR-345-3p, mmu-miR-3064-5p, mmu-miR-302d-3p, mmu-miR-298-5p, mmu-miR-881-3p, mmu-miR-804, mmu-miR-320-3p, mmu-let-7b-5p, mmu-miR-1197-3p, mmu-miR-1933-3p, mmu-miR-125b-1-3p, mmu-miR-466n-5p, mmu-miR-136-5p, mmu-miR-741-3p, mmu-miR-1a-3p, mmu-miR-10a-5p, mmu-miR-466a-5p, mmu-miR-466e-3p, mmu-miR-181a-5p, mmu-miR-541-5p, mmu-miR-3085-3p, mmu-miR-185-5p,
mmu-miR-329-3p, mmu-miR-466a-3p, mmu-miR-361-5p, mmu-miR-758-3p, mmu-miR-690, mmu-miR-3971, mmu-miR-429-3p, mmu-miR-449a-5p, mmu-miR-9-5p, mmu-miR-466d-5p, mmu-miR-532-5p, mmu-miR-3082-5p, mmu-miR-15a-5p, mmu-miR-149-5p, mmu-miR-1934-5p, mmu-miR-344f-3p, mmu-miR-302b-3p, mmu-miR-503-5p, mmu-miR-129-2-3p, mmu-miR-150-5p, mmu-miR-297b-3p, mmu-miR-195a-5p, mmu-miR-467e-3p, mmu-miR-466o-3p, mmu-miR-1929-5p,
mmu-miR-1251-5p, mmu-miR-669f-3p, mmu-miR-105, mmu-miR-10b-5p, mmu-miR-376c-3p, mmu-miR-26a-5p, mmu-miR-204-5p, mmu-miR-466l-5p, mmu-miR-302a-3p, mmu-miR-143-3p, mmu-miR-466c-3p, mmu-miR-124-3p, mmu-miR-471-3p, mmu-miR-5125, mmu-miR-5099, mmu-miR-34a-5p, mmu-miR-466i-3p, mmu-miR-497a-5p, mmu-miR-706, mmu-miR-665-3p, mmu-miR-3470a, mmu-miR-34b-5p, mmu-miR-34b-3p, mmu-miR-669b-5p, mmu-miR-1264-3p,
mmu-miR-425-5p, mmu-miR-467b-3p, mmu-miR-291a-3p, mmu-miR-3105-3p, mmu-miR-369-3p, mmu-miR-675-3p, mmu-miR-24-3p, mmu-miR-466d-3p, mmu-miR-467d-3p, mmu-miR-467g, mmu-miR-30e-5p, mmu-miR-759, mmu-miR-297a-5p, mmu-miR-466p-5p, mmu-miR-488-3p, mmu-miR-344e-3p, mmu-miR-210-3p, mmu-miR-467f, mmu-miR-1195, mmu-miR-568, mmu-miR-3572-3p, mmu-miR-344d-3p, mmu-miR-3065-5p, mmu-miR-223-3p, mmu-miR-207,
mmu-miR-151-5p, mmu-miR-294-3p, mmu-miR-23a-3p, mmu-miR-669c-3p, mmu-miR-467c-3p, mmu-miR-466f-3p, mmu-miR-3473d, mmu-miR-882, mmu-miR-466p-3p, mmu-miR-692, mmu-miR-1912-3p, mmu-miR-295-3p, mmu-miR-674-5p, mmu-miR-335-3p, mmu-miR-362-5p, mmu-miR-1903, mmu-miR-290a-5p
